Organism: Homo sapiens
Source: ChEA3 tissue library, brain
Content: genes co-expressed with the factor in samples of this tissue

Co-expressed genes (300):
CBX7, FAIM2, TUBB4A, PHYHIP, NDRG2, GABRD, IQSEC3, WBP2, SLC8A2, ABTB1, SYN1, PRRT1, SIRPA, ALDOC, TLE5, CAMTA2, ATP6V1G2, PTK2B, MT-ND3, KLC2, NCDN, DMTN, MGLL, SCN1B, RP5-1187M17.10,
SLC17A7, KCNJ9, SYNGR1, PACSIN1, CAMK2B, STX1B, CAMKK2, CPLX2, TEF, NPTX1, GRIN2C, SPOCK2, CLIP3, ATP1A1, KCNAB2, PRKCG, IGSF8, ITPK1, SLC12A5, PIP5K1C, ADAM11, KNDC1, SNCB, SNPH, IQSEC2,
ZBTB4, HCN2, EEF1A2, FAM107A, SLC22A17, FKBP8, RPH3A, PRRT2, KCNC3, TPPP, THRA, SLC6A17, FBXL16, CTSF, SCAMP5, MT-ND2, ABHD8, CA11, TMEM59L, YPEL3, DLG4, TOM1L2, TUBA4A, NFIX, CDH22,
RUNDC3A, PPP2R5B, SPOCK1, SLC6A7, CNTNAP1, MINK1, GOLGA7B, VAMP2, MAPK8IP3, APBB1, GNAO1, JPH4, FXYD1, LYNX1, NEURL1, SPRYD3, TMEM151B, PRKAR1B, AJM1, ST6GALNAC6, SHISA4, DNAJB2, GABBR1, GRK2, STXBP1,
UNC5A, ASPNAT, GPR162, LGI3, TMCC2, HR, NDRG4, KIFC2, DNM1, OGDHL, CLSTN1, JPH3, PRNP, ENO2, SH3GL2, MEF2D, RASGRF1, CEND1, RBFOX3, B4GAT1, SLC25A23, MT-ND4L, PTGDS, RAB3A, PPFIA4,
HPCAL1, ARHGEF25, MAPRE3, SCN2B, CKMT1B, KCNK1, DGKZ, GRINA, NAPA, ADORA1, SEPTIN5, TNFSF12, FBXO41, MAPK8IP2, ATP1B2, GALNT9, CLSTN3, MTSS2, JADE2, BRSK1, TOLLIP, PLEKHB1, AGAP3, ATP1A3, NRXN2,
CPLX1, APLP1, NRGN, IQSEC1, GAS7, KCNC1, MT-ND1, ARHGAP23, SEPTIN4, CRTC1, PPP2R2C, HID1, SLC6A1, GDI1, NXPH3, MAP3K10, FAM131B, RGS11, HAPLN4, ZFYVE28, FBXO44, ABCA2, DIRAS1, AC255361.1, KIAA0513,
LMTK1, NDRG1, PDIA2, GRAMD1B, SEMA3G, SULT4A1, PRKCZ, PDZD4, ASPHD1, RNF112, PSD, MCF2L, PANX2, KLF9, HTR5A, TNK2, ANKRD34A, TLE2, NIPAL3, GPRC5B, SV2A, MAPK8IP1, CHRD, COBL, ATP6V0E2,
PLEKHM2, CEP170B, SYP, ARF3, PPP1R1B, SRCIN1, KCTD2, SNAP91, ITM2B, AIFM3, NHERF2, CRYAB, RAP1GAP, SYNPO, PPP1R9B, TPCN1, KIF5A, RASD2, CAMKK1, ZER1, DAB2IP, SYT7, GIT1, GNG7, TNXB,
PITPNM3, GAS2L1, GRIN1, KCNS1, ATN1, PIANP, ACO2, ADAP1, CD99L2, CDK18, ROGDI, TMEM151A, GRM4, PPP1R16B, ATP2B3, MAP1LC3A, GABARAPL1, RHBDL1, NFIC, PAQR6, NBL1, AGAP2, PNMA8B, ITPKB, HPCA,
ANKH, PKD1, GSK3A, CHGB, CHRM1, CBX6, SHANK1, BEGAIN, MICAL2, VIPR1, CRY2, KIF1A, KLHDC3, LGI4, NCS1, YPEL4, EPHB6, NPTXR, APOD, BCL2L2, CRHR1, GNG13, HRH3, S100A1, FOXO4,
NRN1, TMEM130, PLCH2, VWA5B2, ADGRL1, RAP1GAP2, ATP2B2, NGEF, SUN2, AGT, SYN2, FAM163B, TMEM63C, CADM3, RAB11FIP5, ARHGEF4, SCRT1, AHCYL1, EPB41L1, RASD1, BIN1, SPTB, KCNIP2, CABP1, MADD

Transcription factor: NR1D1 (nuclear receptor subfamily 1 group D member 1)
